Organism: Homo sapiens
Source: Human Phenotype Ontology gene annotations

Genes with this phenotype in their diseases (3):
- LMNA (lamin A/C): Autosomal semi-dominant severe lipodystrophic laminopathy (ORPHA:280365, very frequent)
- NAA10 (N-alpha-acetyltransferase 10, NatA catalytic subunit): Ogden syndrome (OMIM:300855, 5/8)
- SKI (SKI proto-oncogene): Shprintzen-Goldberg syndrome (OMIM:182212)

Further genes annotated to more specific terms (2):
KCNJ6, CAV1

Phenotype: Minimal subcutaneous fat
Identifier: HP:0003717
Synonyms: Minimal fat below the skin
Parent terms: is a Reduced subcutaneous adipose tissue
Child terms with annotated genes: Lack of facial subcutaneous fat (2)
